# glioblastoma; glioma

Organism: Homo sapiens
Source: Harmonizome dataset GAD Gene-Disease Associations
Set type: disease
Association: gene-disease associations curated from genetic association studies
Measurement: genetic association by data aggregation from genome-wide association and other genetic association studies

disease cluster belonging to disease group cancer (Genetic Association Database)

Genes (8):
ALOX5, IRAK3, ITGB2, NCF2, NFKB1, SELP, SOD1, STAT1
